Relations of Homo sapiens BARX1 in MSigDB transcription factor motif sets, through Pathway Commons

BARX1 has its expression controlled by GTF3A; LEF1; TFAP2A; TFAP2C.